GO term: carbohydrate metabolic process
Species: Xenopus laevis
Database: Gene Ontology annotations
Description: The chemical reactions and pathways involving carbohydrates, any of a group of organic compounds based of the general formula Cx(H2O)y.
Identifier: GO:0005975
Synonyms: carbohydrate metabolism
Parent terms: is a primary metabolic process
Child terms with annotated genes: polysaccharide metabolic process (25); monosaccharide metabolic process (65); glycerol metabolic process (5); oligosaccharide metabolic process (5); carbohydrate biosynthetic process (56); carbohydrate catabolic process (50); carbohydrate phosphorylation (4)
Aspect: biological process
Evidence codes: IEA electronic annotation; ISS sequence or structural similarity

Genes annotated directly (1):
- cs.L (citrate synthase L homeolog): acts upstream of or within, ISS

Genes annotated directly: acts upstream of or within, IEA (159):
chid1.L glb1l2.L ctbs.S ydjc.L spam1.L lctl.L gla.S b4galt1.2.S slc3a1.L b4galt3l1.S manba.L man1c1.L klb.S ganab.L b4galt4.S b4galt3l1.L gnpda2.L h6pd.S gk.S man2a1.L xylb.L ganab.S h6pd.L b4galt3l2.L chst2.L
rpe.S myorg.S kl.L gba3.L idua.L man2b2.L pygb.S edem1.L amy2b.S chit1.S man1a2.L fuca2.L man2b1.L gnpda1.L ydjc.S pgm1.S gbe1.L fut1.S naga.L b4galt3.S casd1.L gpd1.L phka2.L hk1.L hkdc1.L
b4galt1.S pygl.L hexb.L fuca1.L edem3.L chst1.S parg.L man2a2.S ganc.L b4galt1.L fut2.L gba2.S pgls.L lancl1.L renbp.L MGC147226.S pygm.S ctbs.L b4galt6.L shpk.L pygb.L chst2.S man1c1.S man2a2.L man1a1.S
phkb.S glb1l2.S man2c1.L b4galt3.L chst5.L taldo1.L hyal2.L slc3a2.S gk.L galm.L gnpda1.S fbp2.L idnk.L b4galt7.L b4galt5.L amy2a.L b4galt4.L shpk.S hyal2.S chst6.L b4galt5.S agl.S mogs.L fuca1.S b4galt1l.L
b4galt2.S si.L chst1.L casd1.S gpd1l.L treh.L fbp1.S b4galt3l2.S fggy.L abo.3.L lancl3.S XB5763442.S slc9d1.L fut1.L chst7.L hk3.S man1a1.L pgghg.L gusb.L b4galt2.L slc3a2.L pgls.S mpi.S pgm2l1.L lancl2.L
klb.L spata20.L man1b1.L chst7.S fbp1.L fut2.S hyal4.L lct.L gk5.L pgm3.L chst3.L hk3.L lancl2.S edem3.S abo.2.L glb1l.L gbe1.S gusb.S kl.S phka2.S b4galt6.S XB5992952.L gck.L glb1.L edem2.L
hexd.L b4galt7.S naga.S mpi.L hkdc1.S phka1.L pgm1.L galk2.L pygl.S

Further genes annotated to more specific terms (105):
pfkm.S, ugp2.L, pklr.S, g6pc1.3.L, chst11.S, pgam2.S, bpgm.S, nans.S, pfkfb4.L, pkm.S, pck2.L, ppp1r3c.S, phkg1.S, mgat2l.L, eno1.L, pck1.L, gdpgp1.S, chst13.L, chst13.S, eno3.L, chst9l.3.S, aldoa.S, ppargc1a.S, tkfc.S, rgn.L,
enosf1.S, ugp2.S, gyg1.S, ppargc1a.L, eno1.S, has2.S, g6pc1.L, pgk1.S, gale.S, pfkp.L, pfkp.S, rbks.L, g6pd.L, g6pc1.S, pgam2.L, pfkfb2.L, chst9l.3.L, aldoa.L, tfap2b.L, chst14.L, gpi.S, ppp1r3c.L, g6pc1.3.S, otogl2.L, pfkfb4.S,
gapdh.S, pomk.L, aldob.L, gale.L, pgk1.L, eno4.L, uxs1.L, has3.S, chst8.L, ins.S, agl.L, mgat2.L, chst10.L, galk1.L, pgam1.L, aldoc.L, pck1.S, g6pc1.2.L, uxs1.S, ins.L, pfkfb3.L, pgam1.S, pklr.L, gyg2.L, chst12.L,
chst9l.S, foxk2.L, pfkm.L, pkm.L, galt.S, g6pc1.2.S, g6pc3.L, epm2a.L, pgp.L, bpgm.L, tpi1.L, phkg1.L, gapdh.L, gpi.L, pfkfb3.S, nans.L, pck2.S, chst11.L, pfkfb1.S, tpi1.S, aldob.S, has1.S, phkg2.L, khk.S, chst12.S,
mgat2.S, chst8.S, gyg1.L, pc.L, gys1.L
